# regulation of ketone biosynthetic process

Organism: Mus musculus
Source: Gene Ontology annotations
Aspect: biological process
Evidence codes: IMP mutant phenotype

Any process that modulates the frequency, rate or extent of the chemical reactions and pathways resulting in the formation of a ketone, carried out by individual cells.

Genes annotated directly (1):
- Sirt5 (sirtuin 5): involved in, IMP PMID:24315375

Further genes annotated to more specific terms (23):
- Ppargc1a (peroxisome proliferative activated receptor, gamma, coactivator 1 alpha)
- Adck2 (aarF domain containing kinase 2)
- Dgkq (diacylglycerol kinase, theta)
- H6pd (hexose-6-phosphate dehydrogenase (glucose 1-dehydrogenase))
- Bglap2 (bone gamma-carboxyglutamate protein 2)
- Bmp2 (bone morphogenetic protein 2)
- Creb1 (cAMP responsive element binding protein 1)
- Wnt4 (WNT family member 4)
- Ggcx (gamma-glutamyl carboxylase)
- Pptc7 (PTC7 protein phosphatase homolog)
- Cmtm2a (CKLF-like MARVEL transmembrane domain containing 2A)
- Bglap (bone gamma carboxyglutamate protein)
- Rest (RE1-silencing transcription factor)
- Prkg1 (protein kinase, cGMP-dependent, type I)
- Dkkl1 (dickkopf-like 1)
- Dkk3 (dickkopf WNT signaling pathway inhibitor 3)
- Bmp6 (bone morphogenetic protein 6)
- Fancd2os (Fancd2 opposite strand)
- Dab2 (disabled 2, mitogen-responsive phosphoprotein)
- Clcn2 (chloride channel, voltage-sensitive 2)
- Gprc6a (G protein-coupled receptor, family C, group 6, member A)
- Bmp5 (bone morphogenetic protein 5)
- Egr1 (early growth response 1)

Identifier: GO:0010566
Parent terms: is a regulation of biosynthetic process; is a regulation of ketone metabolic process; is a regulation of small molecule metabolic process
Regulates: regulates ketone biosynthetic process
Child terms with annotated genes: regulation of ubiquinone biosynthetic process (2); regulation of aldosterone biosynthetic process (8); regulation of cortisol biosynthetic process (7); regulation of progesterone biosynthetic process (3); regulation of testosterone biosynthetic process (10)
